microRNA set: Zfp277
Species: Mus musculus
Database: miEAA, TransmiR Transcription factors precursor

microRNAs (2):
- mmu-mir-6236
- mmu-mir-101c
